# ZNF558 (zinc finger protein 558)

Organism: Homo sapiens
Source: ChEA3 tissue library, cervix
Content: genes co-expressed with the factor in samples of this tissue

Co-expressed genes (300):
FAM227A, TMEM80, RP11-288H12.3, UBAP1L, HPS4, DPY19L3, GCC2, ODF2L, METTL8, MYH3, ZNF674, CLCC1, LUC7L, HRK, CATSPER2, ATXN1, CCDC150, KCNMB2, MSS51, ZNF250, HTN1, ZRANB3, RSRP1, DDX50P1, DNAH7,
ZNF8, ING5, ATP6V0A2, RBM6, YIPF4, L3MBTL1, TMEM41B, ZNF487, ZSWIM7, NUP42, CEPT1, LRCH3, ZNF554, ZBTB25, SLC25A27, ANGEL2, MITD1, AKAP5, ZNG1A, TBC1D32, MTFMT, ANKRD36BP2, N4BP2L2, S100PBP, RP11-455G16.1,
TMEM67, ZNF587, L2HGDH, RPAIN, FSD2, POTEI, SEPTIN14, TRAPPC2, NIBAN3, ZNF274, PEX26, RNF115, SLC24A1, TIAL1, ETNK1, GTF2H2, DNAJC22, TRAF5, TFDP2, ZMYM6, CERS5, CYSLTR1, DGKE, PHF20L1, RBSN,
SHPRH, DDX5, ABCA5, DOC2A, MBD5, SLC35F5, TTC21B, KANSL1L, CCDC40, GSG1, TRPV1, ZC3H12D, ZNF107, PRP4K, TCTN1, ZNF519, ZNF714, TMEM181, SRCIN1, SYNRG, ZNF251, ZNF677, TYW5, HERC2P8, NR6A1,
CCDC157, THAP9, COL28A1, SPG7, MYO18A, MPV17L, PNPLA3, ZFYVE26, CCDC66, EXPH5, ZNF782, KIAA0753, ATAD2B, CEP95, POLN, LINC02210, TBC1D20, HERC2P5, SYT17, GSTT4, TMEM116, WSB1, LMX1B, BCORP1, NAPB,
HINFP, CCDC28A-AS1, ECHDC2, PADI4, GSDMB, DZANK1, SETD4, FBXL2, ARL5C, HLCS, PTBP2, CARF, PPP5D1P, SPPL2A, UBN2, POTEE, ACADSB, ASB3, CLCN3P1, RP11-468E2.4, SRP72P2, CCDC144BP, TLK2, FLVCR1, TTC14,
IQCB1, CPAMD8, RP11-648O15.1, PIK3C3, NGLY1, ZNF101, MAVS, RNF215, RP11-153M7.3, QTRT2, NPHP3, PDE6A, ZYG11A, CCDC93, CTB-134H23.3, ANKRD36B, TMEM68, CA5A, ZBTB37, ZNF555, TANGO2, NABP1, ZIM3, PPM1K, GP2,
MYO5C, SHISA9, ASTN2, RP11-437B10.1, ATP9B, CNKSR3, CHD1, CLN8, TOGARAM1, ENPP6, RCN2, SENP5, FAM151B, ARHGAP26, FNBP1P1, CSPP1, GK5, SLC11A2, TUBGCP5, NDUFAF7, DTWD2, HELB, VLDLR, ZNF829, NEDD4,
WDR93, ZNF419, SMCHD1, ATM, SMYD4, NAA16, RP11-849H4.2, SEPTIN7P2, AS3MT, RP11-74M13.4, RSPH3, DYNC2LI1, COL9A1, AC008132.13, RNF125, CEP78, POMT2, PPM1D, NOS2P3, AC156455.2, ATP6V0D2, PDE4C, PCDHA9, CFAP54, CLCN2,
PTGES3L, PCDHA4, TAF1D, PAPOLG, PARP15, NRK, RGPD5, ABCC9, WDPCP, PIAS1, FTO, DZIP3, ZNF621, NCOA3, DHODH, TMEM220, RP4-800G7.2, RSRC2, USP33, CREBZF, SNX29P2, PCNX1, XXBAC-BCX105G6.12, NMT2, TRIM61,
SCAI, GDPD1, PLEKHA1, FNBP4, TMEM108, ZNF716, PLD6, TSLIG3C, BRWD1, KCNAB3, KPNA5, CLN3, SLC36A2, UGGT2, ZNF726, MPHOSPH9, EML6, C12orf60, TMEM135, AP4M1, UGT1A1, RUFY2, USP9Y, ORC6, RNPC3,
DDX17, CNOT2, GOLGB1, RAB36, GEN1, PHC3, LRP6, ADGB, FAM9B, HERC2P9, ALG11, SLC25A16, HERC2P2, ZNF493, CRBN, TBC1D27P, CSAD, ACSM2B, ZNF623, OTUD6A, ZSCAN30, ZNF639, SNX18P1Y, DNAJC10, SUDS3
